abolished protein localization to lateral cell cortex during glucose starvation
Schizosaccharomyces pombe, PomBase single-locus phenotype annotations

A cell phenotype in which the localization of a protein to the cell cortex does not occur when the cell is subject to glucose starvation.

Identifier: FYPO:0007703
Synonyms: abolished protein localisation to lateral cell cortex during glucose starvation; abolished protein localization to lateral cell cortex during cellular response to glucose starvation; abolished protein localization to lateral cell cortex during glucose depletion; abolished protein localization to lateral cell cortex during glucose deprivation; abolished protein localization to lateral cortex during glucose starvation; protein localization to lateral cell cortex during glucose starvation abolished
Parent terms: is a abolished protein localization; is a abnormal protein localization to lateral cell cortex

Genes whose perturbation gives this phenotype (4):
- cyr1 (adenylate cyclase): cyr1delta (deletion, microscopy) PMID:26443240
- git3 (G-protein-coupled receptor Git3): git3delta (deletion, microscopy) PMID:26443240
- gpa2 (heterotrimeric G protein alpha-2 subunit Gpa2): gpa2delta (deletion, microscopy) PMID:26443240
- pka1 (cAMP-dependent protein kinase catalytic subunit Pka1): pka1delta (deletion, microscopy) PMID:26443240; pka1-as1 (amino_acid_mutation, Not assayed or wild type, microscopy) PMID:26443240
